PMC6127659 F1
Homo sapiens, Enrichr library PFOCR Pathways 2023

Study: PMC6127659
Set type: genes read from a pathway figure of a published paper
Resource: https://pfocr.wikipathways.org/

Genes (12):
MMP9 TGFB1 ZEB1 MET SMAD2 YAP1 HGF UPF1 EZH2 EED SUZ12 CDH1
